microRNA set: glutathione transferase activity (GO:0004364)
Species: Homo sapiens
Database: miEAA, GO Annotations indirect mature

microRNAs (187):
hsa-miR-1-3p, hsa-miR-106a-5p, hsa-miR-1184, hsa-miR-1205, hsa-miR-122-5p, hsa-miR-1224-3p, hsa-miR-124-3p, hsa-miR-1245a, hsa-miR-1245b-5p, hsa-miR-125b-5p, hsa-miR-1260a, hsa-miR-1260b, hsa-miR-1267, hsa-miR-1271-5p, hsa-miR-1275, hsa-miR-1287-3p, hsa-miR-1304-3p, hsa-miR-1307-3p, hsa-miR-133a-3p, hsa-miR-133b, hsa-miR-143-5p, hsa-miR-149-5p, hsa-miR-152-5p, hsa-miR-155-5p, hsa-miR-15a-5p,
hsa-miR-15b-5p, hsa-miR-16-5p, hsa-miR-17-3p, hsa-miR-181a-5p, hsa-miR-182-3p, hsa-miR-182-5p, hsa-miR-185-5p, hsa-miR-193b-5p, hsa-miR-195-5p, hsa-miR-196a-5p, hsa-miR-197-3p, hsa-miR-1972, hsa-miR-203a-3p, hsa-miR-218-2-3p, hsa-miR-218-5p, hsa-miR-2355-5p, hsa-miR-24-3p, hsa-miR-2467-3p, hsa-miR-26b-5p, hsa-miR-3064-5p, hsa-miR-30a-3p, hsa-miR-30a-5p, hsa-miR-30d-3p, hsa-miR-30e-3p, hsa-miR-3134,
hsa-miR-3135a, hsa-miR-3135b, hsa-miR-3142, hsa-miR-3149, hsa-miR-3158-5p, hsa-miR-3168, hsa-miR-3170, hsa-miR-320e, hsa-miR-329-3p, hsa-miR-329-5p, hsa-miR-335-5p, hsa-miR-338-3p, hsa-miR-340-3p, hsa-miR-34a-5p, hsa-miR-362-3p, hsa-miR-3622b-5p, hsa-miR-3664-5p, hsa-miR-3667-3p, hsa-miR-367-5p, hsa-miR-3679-3p, hsa-miR-378g, hsa-miR-3925-3p, hsa-miR-424-5p, hsa-miR-4257, hsa-miR-4260,
hsa-miR-4284, hsa-miR-4291, hsa-miR-4292, hsa-miR-4310, hsa-miR-4423-5p, hsa-miR-4437, hsa-miR-4446-5p, hsa-miR-4464, hsa-miR-450a-2-3p, hsa-miR-4524a-5p, hsa-miR-4524b-5p, hsa-miR-4534, hsa-miR-4638-5p, hsa-miR-4639-3p, hsa-miR-4641, hsa-miR-4665-5p, hsa-miR-4666a-5p, hsa-miR-4674, hsa-miR-4695-3p, hsa-miR-4706, hsa-miR-4712-3p, hsa-miR-4717-5p, hsa-miR-4734, hsa-miR-4735-5p, hsa-miR-4748,
hsa-miR-4749-5p, hsa-miR-4772-3p, hsa-miR-4774-3p, hsa-miR-4775, hsa-miR-4777-3p, hsa-miR-4781-5p, hsa-miR-4794, hsa-miR-486-3p, hsa-miR-497-5p, hsa-miR-4999-5p, hsa-miR-5001-3p, hsa-miR-503-5p, hsa-miR-504-3p, hsa-miR-507, hsa-miR-513a-3p, hsa-miR-532-3p, hsa-miR-532-5p, hsa-miR-544a, hsa-miR-557, hsa-miR-5572, hsa-miR-5693, hsa-miR-5698, hsa-miR-570-3p, hsa-miR-578, hsa-miR-590-3p,
hsa-miR-597-3p, hsa-miR-619-3p, hsa-miR-627-3p, hsa-miR-634, hsa-miR-646, hsa-miR-6499-3p, hsa-miR-6501-5p, hsa-miR-6503-3p, hsa-miR-6504-5p, hsa-miR-6511b-5p, hsa-miR-6513-3p, hsa-miR-652-3p, hsa-miR-664a-5p, hsa-miR-6734-3p, hsa-miR-6741-3p, hsa-miR-6749-3p, hsa-miR-6751-5p, hsa-miR-6752-5p, hsa-miR-6778-3p, hsa-miR-6791-3p, hsa-miR-6791-5p, hsa-miR-6793-3p, hsa-miR-6794-3p, hsa-miR-6796-3p, hsa-miR-6803-5p,
hsa-miR-6811-5p, hsa-miR-6819-3p, hsa-miR-6829-3p, hsa-miR-6835-5p, hsa-miR-6836-3p, hsa-miR-6838-5p, hsa-miR-6842-5p, hsa-miR-6847-3p, hsa-miR-6847-5p, hsa-miR-6855-5p, hsa-miR-6877-3p, hsa-miR-6888-5p, hsa-miR-6890-3p, hsa-miR-6890-5p, hsa-miR-7-5p, hsa-miR-7109-5p, hsa-miR-7110-5p, hsa-miR-7150, hsa-miR-7157-5p, hsa-miR-744-3p, hsa-miR-744-5p, hsa-miR-766-3p, hsa-miR-7851-3p, hsa-miR-8057, hsa-miR-8064,
hsa-miR-8069, hsa-miR-8075, hsa-miR-8079, hsa-miR-8082, hsa-miR-8485, hsa-miR-92a-3p, hsa-miR-92b-3p, hsa-miR-939-3p, hsa-miR-9500, hsa-miR-96-5p, hsa-miR-99a-3p, hsa-miR-99b-3p
